Organism: Homo sapiens
Source: Enrichr library Rare Diseases AutoRIF Gene Lists
Set type: genes associated with a disease
Resource: https://amp.pharm.mssm.edu/geneshot/

Genes (73):
- CCS (copper chaperone for superoxide dismutase)
- VIP (vasoactive intestinal peptide)
- LORICRIN (loricrin cornified envelope precursor protein)
- AGA (aspartylglucosaminidase)
- HP (haptoglobin)
- POR (cytochrome p450 oxidoreductase)
- NOTO (notochord homeobox)
- KY (kyphoscoliosis peptidase)
- RAN (RAN, member RAS oncogene family)
- SMS (spermine synthase)
- STS (steroid sulfatase)
- PSD (pleckstrin and Sec7 domain containing)
- SRI (sorcin)
- BPI (bactericidal permeability increasing protein)
- CFP (complement factor properdin)
- SCD (stearoyl-CoA desaturase)
- MTHFR (methylenetetrahydrofolate reductase)
- ICAM1 (intercellular adhesion molecule 1)
- AEN (apoptosis enhancing nuclease)
- PDF (peptide deformylase, mitochondrial)
- C6 (complement C6)
- NAPB (NSF attachment protein beta)
- MARCO (macrophage receptor with collagenous structure)
- GSR (glutathione-disulfide reductase)
- GDA (guanine deaminase)
- OSCAR (osteoclast associated Ig-like receptor)
- COIL (coilin)
- ADM (adrenomedullin)
- APP (amyloid beta precursor protein)
- PTS (6-pyruvoyltetrahydropterin synthase)
- TNF (tumor necrosis factor)
- POMC (proopiomelanocortin)
- CARD10 (caspase recruitment domain family member 10)
- BOLL (boule RNA binding protein)
- STRAP (serine/threonine kinase receptor associated protein)
- AFP (alpha fetoprotein)
- LIPE (lipase E, hormone sensitive type)
- CTSS (cathepsin S)
- SELL (selectin L)
- C2 (complement C2)
- NPS (neuropeptide S)
- PVR (PVR cell adhesion molecule)
- CCBE1 (collagen and calcium binding EGF domains 1)
- ITCH (itchy E3 ubiquitin protein ligase)
- SCT (secretin)
- DAO (D-amino acid oxidase)
- NMU (neuromedin U)
- BCR (BCR activator of RhoGEF and GTPase)
- REN (renin)
- CAD (carbamoyl-phosphate synthetase 2, aspartate transcarbamylase, and dihydroorotase)
- C5 (complement C5)
- C7 (complement C7)
- C3 (complement C3)
- TTPA (alpha tocopherol transfer protein)
- NEB (nebulin)
- DAP (death associated protein)
- BAD (BCL2 associated agonist of cell death)
- NSF (N-ethylmaleimide sensitive factor, vesicle fusing ATPase)
- MSN (moesin)
- TPM3 (tropomyosin 3)
- IDE (insulin degrading enzyme)
- NUMB (NUMB endocytic adaptor protein)
- F3 (coagulation factor III, tissue factor)
- PIP (prolactin induced protein)
- ANG (angiogenin)
- ACR (acrosin)
- PALM (paralemmin)
- EDC4 (enhancer of mRNA decapping 4)
- MAL (mal, T cell differentiation protein (MAL blood group))
- TST (thiosulfate sulfurtransferase)
- ADAR (adenosine deaminase RNA specific)
- PRKN (parkin RBR E3 ubiquitin protein ligase)
- LUM (lumican)

Set: Thoracic outlet syndrome
